Gene set: learning disability
Species: Homo sapiens
Database: Harmonizome dataset GWASdb SNP-Disease Associations
Description: A specific developmental disorder that involves difficulty in scholastic skills such as reading, writing, spelling, reasoning, recalling and/or organizing information resulting from the brain's inability to receive and process information. (Human Disease Ontology, DOID_8927)
Link: http://jjwanglab.org/gwasdb/gwasdb2/gwasdb2/go_trait/DOID:8927
Set type: disease
Association: gene-disease associations by manual GWAS curation
Measurement: genetic association by data aggregation from genome-wide association and other genetic association studies

Genes (126):
ZNF512 MMP7 SAMD3 CHN2 GRIK1 DNAH5 MYO18B SGCZ PCSK6 NDST4 COL4A2 DAZAP1 ZFYVE28 SLC9C2 CUBN GPC3 CDK1 PRKCH FBXL18 MNS1 CIDEC NOS1AP OPA3 ALOX5AP NALF1
NLRP3 UBL3 PAMR1 VGLL4 ATXN10 TEX9 OBP2A STAP1 SLC39A8 ADAMTSL1 CERK WASHC5 ADAMTS5 OXR1 CCDC102B ELP4 HYCC1 RCAN3 ENOX1 GABPB1 PIAS4 CAMTA1 NT5C3A PTPRM TKT
CRBN PREP HNF1A SPATA13 COX7B2 HHLA2 NUAK1 LRBA PLEKHA1 RNF13 ZNF385B CLSTN2 ZNF385D DPYSL3 TAFA1 ABCA13 CDH8 TP63 GRK5 LRPPRC KCNT2 CYRIB E2F8 RAMP3 ADAMTS8
TACR1 OTOF CIMIP2C MEGF6 CLPTM1 FHOD3 RAB11FIP4 CNTNAP2 PSPH THSD4 RPA1 ADGB TMEM87B FOXP1 GRID2 MAGI1 PRKCB CACNA2D1 CCDC82 CNTN5 SHISA9 UGT2B4 FILIP1 TRPA1 ARHGEF16
CENPC LILRP2 GJA1 GTPBP10 LTBP1 HCRTR1 CERS6 WWOX CACNA1D CSE1L DCDC2 MGMT DRC8 PTPN22 RYR3 SEMA6D MICAL2 ANXA10 PKHD1 IMMP2L ZFP28 SLC30A8 DPYD RNF182 LDLRAD4
DGKH
